hsa-miR-759
Homo sapiens, Harmonizome dataset TargetScan Predicted Conserved microRNA Targets

microRNA 759. microRNAs (miRNAs) are short (20-24 nt) non-coding RNAs that are involved in post-transcriptional regulation of gene expression in multicellular organisms by affecting both the stability and translation of mRNAs. miRNAs are transcribed by RNA polymerase II as part of capped and polyadenylated primary transcripts (pri-miRNAs) that can be either protein-coding or non-coding. The primary transcript is cleaved by the Drosha ribonuclease III enzyme to produce an approximately 70-nt stem-loop precursor miRNA (pre-miRNA), which is further cleaved by the cytoplasmic Dicer ribonuclease to generate the mature miRNA and antisense miRNA star (miRNA*) products. The mature miRNA is incorporated into a RNA-induced silencing complex (RISC), which recognizes target mRNAs through imperfect base pairing with the miRNA and most commonly results in translational inhibition or destabilization of the target mRNA. The RefSeq represents the predicted microRNA stem-loop. [provided by RefSeq, Sep 2009] (NCBI Entrez Gene Database, 100313778)

Link: http://www.targetscan.org/cgi-bin/targetscan/vert_70/targetscan.cgi?mirg=hsa-miR-759
Set type: microRNA
Association: target gene-microRNA associations predicted using conserved miRNA seed sequences
Measurement: association by computational motif search

Genes (204):
PLPP5, LECT2, PLCXD3, EIF4E3, TIAL1, VASH2, SLAMF1, TRAF3, KIAA1210, LCORL, GSAP, TNFRSF9, AQP1, MALT1, FMO1, GRIA3, PAFAH1B1, JMY, TTC3, SLC1A4, RC3H1, NFIB, SOX21, IGDCC4, TOMM22,
SLC4A1, PLXNB2, B3GNT8, MDC1, KMT2D, MAPK10, PHF20, MIGA2, TMEM201, JAG2, SKAP2, CHD7, NSG1, ADGRB2, KLHDC8A, FLJ45513, MAPKAP1, JUN, EREG, GIGYF2, ADRA1D, USP15, LBH, PGP, RPRD1A,
SOCS3, TREM1, SYNPO, PDE4C, DCHS1, NDRG3, YWHAB, DIO1, CACNA1B, HMGB1, PCDHA3, PCDHA1, PCDHA6, PCDHA7, PCDHA4, CNOT2, PCDHA10, PCDHA12, PCDHAC2, PCDHA13, PCDHAC1, PCDHA9, PCDHA11, PCDHA5, PCDHA2,
PCDHA8, DCAF8, SMG6, MAPT, CLTC, MAP3K14, RNPEPL1, PRPF19, TCF7L1, CD28, FHL5, POU4F1, EFNB1, DNAJC13, RIMS1, RNF144A, ADAM19, FZD3, NOMO2, BAZ2A, RAB27B, FOXJ3, TSHZ3, NSD1, SPRY3,
NLGN1, SLC16A9, NMT2, DPF2, CADM3, FSCN1, SCD, CBFA2T2, HMGB3, KLF13, MYO1C, INHBB, CHKA, IPO8, PIK3CD, EIF4E, TCF20, TOX, BMP2, GLI3, CREB3L1, RELA, GABRA3, C2orf68, XPR1,
ETS1, GGA2, HOMER1, RTF1, CDH4, ZBTB33, MACF1, FOXN3, CCNT2, ANK1, GNG12, SRPRA, PSKH1, RHEB, ILDR2, TGFA, TNRC6B, ZFTA, HELZ, MEX3A, KCNA6, ANKRD13C, MTURN, ALG9, LHX6,
XIRP1, NREP, CALML4, KIT, MAST3, PALM2AKAP2, RAB9B, ATXN1L, SV2B, MLEC, C1orf122, PITX1, ADAM12, ASPNAT, CFAP91, MNT, CNNM1, SINHCAF, BCL11B, CSRNP3, PRTG, E2F6, TRIM2, CTDSP2, ZMIZ1,
MYCBP, HDLBP, ZC3H12B, GABBR2, ANKRD52, MOB3B, MMP14, NFIA, LRCH4, ATP1B4, LIMS1, RSAD2, ZNF652, DGKB, KDM2A, ANKFY1, DIP2B, TNRC6C, MAP3K2, UNC80, FBXO10, VSIR, RUNX1T1, TBC1D30, PLAGL2,
CNOT6L, TAOK1, GPR173, ESR1
